# SUPT5H

Organism: Homo sapiens
Source: miEAA, miRTarBase mature

microRNAs (12):
- hsa-miR-34a-5p
- hsa-miR-324-3p
- hsa-miR-149-5p
- hsa-miR-16-5p
- hsa-miR-1229-3p
- hsa-miR-26b-5p
- hsa-miR-935
- hsa-miR-93-3p
- hsa-miR-155-5p
- hsa-miR-92a-3p
- hsa-miR-92b-3p
- hsa-miR-484
